adenylate cyclase-inhibiting serotonin receptor signaling pathway (GO:0007198)
Mus musculus, miEAA, GO Annotations indirect mature

microRNAs (18):
- mmu-miR-1187
- mmu-miR-1198-5p
- mmu-miR-149-5p
- mmu-miR-1912-3p
- mmu-miR-1943-5p
- mmu-miR-24-3p
- mmu-miR-297a-5p
- mmu-miR-297b-5p
- mmu-miR-297c-5p
- mmu-miR-301b-3p
- mmu-miR-466a-5p
- mmu-miR-466e-5p
- mmu-miR-466p-5p
- mmu-miR-5098
- mmu-miR-511-3p
- mmu-miR-665-3p
- mmu-miR-690
- mmu-miR-758-3p
